Meis1 (Meis homeobox 1)
Mus musculus, RegNetwork

Targets (884):
Syk Jazf1 Utp15 Isg20l2 Magi1 C78339 mmu-miR-669o-5p Nipbl Krtap10-10 Phf21b Mir30f Zfp281 mmu-miR-3058-5p Ccdc167 Cnst Gm2109 Tmem150c Ccdc122 mmu-miR-3103-5p Scyl1 Pknox1 mmu-miR-3061-5p Zdhhc9 Ntrk2 Mknk1
1700125H03Rik Rpp25 mmu-miR-463-3p mmu-miR-1930-5p Arpp21 mmu-miR-300-3p Mir882 Slc8a3 Nab1 Mylk2 Herc1 Psme3ip1 1700019G24Rik mmu-miR-132-3p mmu-miR-376b-5p 1700019A02Rik Dach1 Rpl34 Spryd4 Rnf38 mmu-miR-741-3p mmu-miR-3097-3p Mir5136 Eif2s1 mmu-miR-5132-3p
4930488L21Rik mmu-miR-3077-5p Esrra Kdm8 Abraxas2 AI314278 Slc35b2 Vasn mmu-miR-654-3p Tctn3 mmu-miR-669o-3p mmu-miR-455-5p Cabp7 Mir763 mmu-miR-340-3p mmu-miR-183-5p Hoxa11 Myo9a Wrn Plin1 Mir1946a mmu-miR-124-5p Klb Bco1 Hoxa11os
Igip Phax Sox4 Or2b2 Fgb Fam204a mmu-miR-669a-3p Ankrd12 Deaf1 Zbtb35 Eri3 mmu-miR-344b-3p Mycbp2 Pcdhac1 Dok1 mmu-miR-146a-5p Pbx4 mmu-let-7f-1-3p Ptprcap Plxna2 mmu-miR-466b-3p Gm5460 mmu-miR-137-5p Adgrb3 Fos
mmu-miR-23a-3p Mir6374 Dync1i2 mmu-miR-206-5p Fbxw7 mmu-miR-18b-5p mmu-miR-3077-3p Pym1 mmu-miR-1193-3p Smarcc1 mmu-miR-191-3p Cyp26c1 Fkbp15 Mir707 mmu-miR-27a-3p Eif4enif1 mmu-miR-351-3p Ero1b Tfb1m Fap mmu-miR-3071-5p Cxcr4 Stimate Gtf2i Etl4
Or12d12 Pim2 Mir1928 Mir28b Mir301 Slc4a4 Zbtb11 mmu-miR-128-1-5p Krtap10-4 Mrpl10 Dpcd Scrn1 Syp Tubgcp6 Or10v9 mmu-miR-3097-5p Arhgef10l Nkx2-2os Mir6398 mmu-miR-466h-5p mmu-miR-3057-3p Or12d2 Eral1 mmu-miR-128-3p mmu-miR-5619-3p
A930004D18Rik AA960436 mmu-miR-6416-3p LOC171588 Arid5b Mir667 Cdr1 Mir5116 Asxl1 Shbg Mir6343 Rassf7 Mir6420 mmu-miR-346-5p mmu-miR-24-2-5p Xpa mmu-miR-376b-3p mmu-miR-9-5p Hoxd13 Ap2m1 Snora75 mmu-miR-758-3p mmu-miR-328-5p Tnrc6b Shoc2
Pacrg Aamdc Pax9 Irf2bp1 Rffl Or10a2 mmu-miR-467a-5p C130021I20Rik Sox2 mmu-miR-212-3p Angptl3 mmu-miR-3103-3p mmu-miR-329-5p mmu-miR-196b-5p Tm2d3 mmu-miR-137-3p Mir6375 mmu-miR-873a-3p mmu-miR-3109-5p mmu-miR-3096b-3p Txndc11 mmu-miR-361-3p Zeb2 Hoxa9 Hdac9
Sybu A230009B12Rik mmu-miR-1929-3p mmu-miR-465c-3p mmu-miR-148b-3p Hoxa2 Rps15a-ps4 Tnfaip8 mmu-miR-221-3p mmu-miR-216a-5p Rock1 mmu-miR-654-5p Hspb8 Msantd4 mmu-let-7d-3p Ttll3 Sh3gl2 mmu-let-7a-5p Mir105 1600019K03Rik mmu-miR-19b-2-5p Macf1 mmu-miR-675-3p Hoxa5 Gpr52
Olfr100 mmu-miR-466b-5p mmu-miR-3108-3p Lmf1 Eaf2 Nfatc4 Tlk2 Fam78b Mir5099 Ndufb5 Mir3473e Dicer1 Atp13a3 mmu-miR-376c-5p Mir6238 Polg mmu-miR-1198-3p Pcdh10 Fabp7 Mkln1 mmu-miR-702-5p Mir1942 mmu-miR-3082-3p mmu-miR-193b-5p Osbpl8
mmu-miR-182-5p Moap1 Mir6388 mmu-miR-99a-5p mmu-miR-466g mmu-miR-203-3p mmu-miR-181b-5p mmu-miR-1940 mmu-miR-216b-5p Chrnb3 mmu-miR-3067-5p Mta2 Calb1 mmu-miR-199a-3p mmu-miR-666-5p mmu-miR-666-3p mmu-miR-297a-3p Pbrm1 mmu-miR-30e-5p Akt2 mmu-miR-106a-3p Hoxa10 mmu-miR-669a-5p Krtap10-33 Mir5121
4931403G20Rik Or13c7 A630075F10Rik Hbb-y mmu-miR-376a-5p mmu-miR-3079-3p Mir300 Galnt4 Pik3r1 Sema3c Pabir1 Mocs2 Arrdc4 D7Ertd443e Smyd1 Sh2d1a Dio2 Ghdc 2610028E06Rik Itga5 Tnks Il17a mmu-let-7c-2-3p Ntm mmu-miR-466l-5p
Onecut2 mmu-miR-6418-5p mmu-miR-1193-5p Zcchc14 Map3k11 mmu-miR-20b-3p mmu-miR-667-3p Mir6336 Adcy8 Tlx1 mmu-miR-872-5p Mir702 Acsm3 Pabpc1 Prkcz Fxyd1 Cacna2d1 1700119H24Rik mmu-miR-702-3p mmu-miR-181d-5p Mir5127 mmu-miR-148b-5p mmu-miR-181b-2-3p mmu-miR-5615-3p mmu-miR-3057-5p
Toporsl Homer1 mmu-miR-873a-5p 9130209A04Rik mmu-miR-222-3p Or4k6 Mir1893 mmu-miR-494-5p mmu-miR-465c-5p mmu-miR-362-5p mmu-miR-425-3p Pcsk2 Ska2 Or5al1 Cog4 Or10d3 Ncald B3gat3 Pdx1 Nipal4 Esyt3 mmu-miR-106a-5p mmu-miR-3084-5p mmu-miR-322-5p Nr2f2
Nos1ap Tmprss13 Ost4 Scube3 mmu-miR-466n-3p mmu-miR-34b-5p Iftap Nol3 Lrrc30 mmu-miR-1894-3p Il1r1 Ldb1 Slc6a20a Dpysl3 Ndufc1 mmu-miR-30e-3p Nppa 2010310C07Rik Rap1a Fastkd5 Zfp608 mmu-miR-1929-5p mmu-miR-133b-5p Pmel Notum
mmu-miR-1957b Or13c7e Grem1 Pbx1 Rps19 mmu-miR-490-5p Slx1b Chsy3 Kif15 mmu-miR-142-3p Syt13 Pex12 mmu-miR-3079-5p Zfp334 Gm5087 Mir669i Ubap2l Gm5127 Pnma5 Tusc2 mmu-miR-501-3p Dhx8 Vstm2l Stk32a Cyth3
mmu-miR-181c-3p Dgkz Mir6399 Lysmd1 Eftud2 Wdr70 Mir719 mmu-miR-122-3p Nkd1 mmu-miR-340-5p Lin28a Prag1 Plcb1 9430021M05Rik Med9os Prrt1 mmu-miR-193b-3p Inka1 Mir6397 mmu-miR-3067-3p Amigo1 Arhgap25 Speg Cltc mmu-miR-5129-5p
Mir203 mmu-miR-669p-3p Elp5 Atp8a1 Lhx9 4933432I09Rik 1700108J01Rik Kirrel3 Mir6345 mmu-miR-3061-3p mmu-miR-466l-3p Thpo 4930429F24Rik Klf10 mmu-miR-34b-3p Nrap Ubox5 Six6 Klhl20 mmu-miR-490-3p Mir3087 1700001K23Rik Aqp3 Ythdf1 mmu-miR-146a-3p
mmu-miR-675-5p C2cd2 Smim15 Sh3tc1 Cacna1d Csnk2b Asic4 Bap1 mmu-miR-96-5p Krt35 Mir872 mmu-miR-122-5p mmu-miR-211-3p Atpaf2 Gm8179 mmu-miR-466h-3p 1600029I14Rik Tex47 Or10x4 Frs2 Khk Hoxd12 Mir137 mmu-miR-3064-5p mmu-miR-124-3p
Mir1950 mmu-miR-18b-3p Hoxb8 mmu-miR-467a-3p Mir6407 Ndn Pik3cg Or51g1 Bmal1 Eci2 mmu-miR-503-5p mmu-miR-328-3p mmu-miR-184-5p Krtap13-21 Stt3b Eef1a2 Casc3 Hgfac Smarcd1 mmu-miR-669p-5p mmu-miR-503-3p mmu-miR-24-3p Mir1962 mmu-miR-3084-3p Dexi
Rnase12 Prkaca Kera mmu-miR-183-3p Snora19 Mir709 Mir5108 mmu-miR-423-5p Nkiras1 Foxd1 mmu-miR-452-5p Rep15 Cep89 mmu-miR-20b-5p Ttll11 Mir128-1 B130034C11Rik Ndst3 Col5a3 Mir6351 Robo1 mmu-miR-501-5p 1700034P13Rik Lrrc14 Cep95
Osbp Zc2hc1b Itga3 Slc25a12 Mir5130 Nrp2 mmu-miR-5623-3p Deup1 mmu-miR-425-5p Qtrt1 Hoxa13 mmu-miR-221-5p Pbx2 Hoxb13 mmu-miR-300-5p mmu-miR-5132-5p 4930519F24Rik Rapgef2 4933430H16Rik Cntnap5a Cisd3 mmu-miR-199a-5p mmu-let-7c-5p Vsx2 Aatf
Sertad4 Cops3 Kif13b Tceal7 1810019D21Rik mmu-miR-1198-5p mmu-miR-351-5p mmu-miR-329-3p Marchf2 mmu-miR-196b-3p mmu-miR-465b-3p Psme3 Fnip2 Mir6338 Dleu2 Rhoq Or2w3 mmu-miR-872-3p Gsk3b Zic5 mmu-miR-3096a-3p Mir1969 Mir5113 Card19 Tle4
mmu-miR-3068-3p Stra8 mmu-miR-3087-3p Marveld2 Gon4l Hs3st5 mmu-miR-3064-3p Hoxb4 Dnajc3 Satb1 Rtl6 Catsperz mmu-miR-346-3p Mir6378 Smarca2 mmu-miR-3087-5p mmu-miR-465b-5p Csmd2os mmu-miR-3108-5p Ddi1 mmu-miR-3082-5p Clcnkb Abhd14b Mir1960 mmu-miR-344b-5p
Fgf6 mmu-miR-669h-3p mmu-miR-323-3p Trim2 Mir3964 mmu-miR-181c-5p mmu-let-7d-5p Neurl2 mmu-miR-23a-5p Extl2 Tmc4 mmu-let-7b-5p Uspl1 Acrbp Cdc42bpa mmu-miR-32-5p mmu-miR-543-3p B230119M05Rik Mir3108 mmu-miR-212-5p Zfhx3 Nhlh2 mmu-miR-376c-3p A330009N23Rik mmu-miR-132-5p
Nrl Mir718 4930405A21Rik Txndc16 Hand1 Rnf152 Mir376a Scarna17 Uchl3 Atf6 mmu-miR-376a-3p Large1 Prr5l mmu-miR-211-5p mmu-miR-323-5p mmu-miR-30d-5p Mir6352 mmu-miR-3109-3p Trnt1 Mir6377 Sptbn2 Mirlet7b Spata18 mmu-miR-6416-5p Smurf2
mmu-miR-30d-3p Slc26a7 Or5d18 Rpe mmu-miR-297a-5p Ssbp4 Or2ag1 Mir21b mmu-miR-96-3p Eno3 Hoxc13 Ube2h Coxfa4l2 mmu-miR-463-5p H2ax mmu-miR-32-3p mmu-miR-27a-5p Polr2b Ikzf5 Mir5124a Grid2 Celrr mmu-miR-1186b Krt4 Sufu
Angpt1 Or12d13 mmu-miR-543-5p Mbd6 Lypd1 Ipo13 Sncaip Mpped2 Ca12 Grm5 Erc2 Rhobtb3 mmu-miR-19b-3p Mir654 mmu-let-7f-5p Or9k2 Lmntd2 Sesn1 Mir762 Mir681 Nol4l Eif1ad mmu-miR-206-3p Aars2 mmu-miR-99a-3p
mmu-miR-494-3p 2810032G03Rik Tmem59 mmu-miR-452-3p BC018242 Fli1 Or5d37 mmu-miR-680 Kcnip2 Zfp36l1 Bcam Mir1983 Phf12 Hs3st2 Wdr37 Zfp512b mmu-miR-216b-3p Mir6417 Bend4 mmu-miR-344d-3-5p Gbf1 Lemd3 Sfta2 Dock3 Gm10635
Mir124a-2 Tead4 mmu-miR-3058-3p 1700109G15Rik Rundc3b C230096C10Rik Hrk Pax6os1 Mcee Cemip2 Hoxa1 Crhbp Mir5124b Mir1898 Ip6k1 9530091C08Rik Tcf4 Mirlet7c-2 6330418K02Rik mmu-miR-684 mmu-miR-100-3p Mfsd11 mmu-miR-758-5p mmu-miR-182-3p Rho
mmu-miR-301a-3p mmu-miR-5619-5p Fbxo5 mmu-let-7b-3p mmu-miR-5129-3p Nfix mmu-miR-361-5p mmu-miR-322-3p Fbn1 Mir5709 Pcdh18 Ap1g1 Tef Usp15 Mir30d Rbm4 Stk3 Klf14 Tmem19 Mir376c Dcaf17 Mnt Erbb4 Samd7 mmu-miR-6418-3p
Gmfg 2310008N11Rik Mir6362 Dhrs13 Tgif1 mmu-miR-1941-3p Mir376b Zfp385c 4930467D21Rik Rgs6 Mir211 Or13c25 Araf Acsl1 mmu-miR-301a-5p Plekhb1 Gsc Or1aa2 mmu-miR-5615-5p Crim1 Mir767 Prps1l1 mmu-miR-222-5p mmu-miR-344d-3p Ptprd
mmu-miR-1941-5p mmu-miR-191-5p Cbln2 Eif4ebp2 mmu-miR-142-5p Tmem161b Ankub1 Elmod1 Asgr1 Snord38a mmu-miR-9-3p Or2c1 mmu-miR-133b-3p mmu-miR-667-5p mmu-miR-692 Tmem238 Ifrd2 Fcho2 mmu-miR-3096a-5p mmu-miR-679-3p B3gnt4 mmu-miR-1964-5p Synj1 mmu-miR-423-3p mmu-let-7a-1-3p
Gm9899 Arl6ip1 B230323A14Rik mmu-miR-3096b-5p F930015N05Rik mmu-miR-455-3p Psmc3ip Fbxl7 mmu-miR-679-5p mmu-miR-216a-3p Rbm18 Dnm2 Akap9 Gabrr3 Ednra mmu-miR-181d-3p Efnb2 Dip2b Sh2b3 Mir467g mmu-miR-1894-5p mmu-miR-466n-5p Pbx3 Abhd14a Plcl2
Nid2 mmu-miR-362-3p Ppfibp2 Gm4285 Ripply2 Zfp804a Lrrc41 Galnt5 Npnt 2310057M21Rik mmu-miR-203-5p Rb1 mmu-miR-1930-3p Exoc6b mmu-miR-1964-3p mmu-miR-741-5p Hmgn2 Mir669n Dcaf5 Ogfod1 Smpd3 mmu-miR-100-5p mmu-miR-184-3p Lilra5 Ebf3
Mir1949 Foxb1 Cdkl5 Atp6v1c1 Or10a5 Gm5095 mmu-miR-669h-5p mmu-miR-3068-5p mmu-miR-3071-3p
